Organism: Homo sapiens
Source: Enrichr library Rare Diseases AutoRIF ARCHS4 Predictions
Set type: genes associated with a disease
Resource: https://amp.pharm.mssm.edu/geneshot/

Genes (200):
A2M, ABCC2, ACADVL, ACIN1, ACSL4, ADH1B, ADH6, AGFG2, AGPAT3, AGT, AHSG, ALB, ALDH2, ALDH4A1, AMBP, ANAPC2, ANG, ANXA11, AOX1, APOA2, APOB, APOC4-APOC2, APOH, APOM, ARAP1,
ARFGAP1, ARHGEF10L, ARHGEF11, ARHGEF2, ASGR1, ASGR2, ATN1, ATRN, ATXN2L, ATXN7L3, BAG6, BCL2L2, BCL3, BPIFB2, C1R, C1RL, C1S, C2, C2orf72, C3, C4A, C4B, C4B_2, CAMTA2, CFB,
CFH, CFI, CHMP4B, CLASRP, CLCN7, CLSTN3, CP, CTDSP1, CYP27A1, DNAJB2, DNM2, EHBP1L1, EPAS1, EPHX1, F11, F2, F5, F7, FBRS, FGA, FGB, FGG, FGL1, FMO5, FOSL2,
FTCD, FURIN, GAA, GAK, GLUD1, GPC3, GRINA, GRN, GSN, H6PD, HGD, HLF, HNMT, HPN, IGFBP1, IL13RA1, INF2, INPPL1, IQSEC1, ISY1-RAB43, ITIH2, ITIH3, KHNYN, KIF1C, KLF9,
LAMB2, LAMP1, LENG8, LRP1, LRP5, MAN2B1, MAN2C1, MAPK8IP3, MAPKAPK2, MAT1A, MGAT1, MINK1, MLLT6, MOGS, MST1, MST1P2, NAGLU, NFE2L1, NID1, NOMO1, NOMO2, NOP9, NUCB1, OGFR, ORM2,
ORMDL3, PAH, PC, PCYT2, PHKA2, PLEKHM2, PLXNB2, PLXND1, PNPLA6, POR, PPP1R12C, PPP6R2, PRKACA, PROC, PRODH2, RALGDS, RAPGEF1, RP11-903H12.5, RP11-958N24.1, RPS6KA3, RRBP1, RUSF1, RXRA, SBF1, SBNO2,
SDF4, SELENOP, SEMA4G, SEPTIN9, SERPINA1, SERPINA11, SERPINA5, SERPINA7, SERPIND1, SERPINF1, SERPINF2, SERPING1, SIRPA, SKI, SLC12A4, SLC38A10, SLC39A14, SLC39A7, SLCO2B1, SMLR1, SNRNP70, SNTB1, SPTBN1, SUN2, SUPT6H,
TAOK2, TBC1D2B, TF, TFE3, TGFBR2, TGOLN2, TM9SF4, TMBIM1, TMEM127, TMEM259, TMEM63B, TMT1A, TNS1, TNS2, TNS3, TOM1, TPCN1, TRIM8, UGT2B10, UPF1, USF2, VTN, WDR81, WDTC1, ZSWIM8

Gene list: Paroxysmal hemicrania
